Pellino E3 ubiquitin protein ligases (PELI)
Homo sapiens, HGNC gene groups

References: PMID:24445667.

Identifier: HGNC group 676

Members (3):
- PELI1 (pellino E3 ubiquitin protein ligase 1)
- PELI2 (pellino E3 ubiquitin protein ligase family member 2)
- PELI3 (pellino E3 ubiquitin protein ligase family member 3)
